Organism: Sus scrofa
Source: Gene Ontology annotations
Aspect: biological process
Evidence codes: IEA electronic annotation

Genes annotated directly (1):
- CASP3 (caspase 3): involved in, IEA

GO term: intrinsic apoptotic signaling pathway in response to osmotic stress
The series of molecular signals in which an intracellular signal is conveyed to trigger the apoptotic death of a cell. The pathway is induced in response to changes in intracellular ion homeostasis, and ends when the execution phase of apoptosis is triggered.
Identifier: GO:0008627
Parent terms: is a cellular response to osmotic stress; is a intrinsic apoptotic signaling pathway
